response to 2,3,7,8-tetrachlorodibenzodioxine
Homo sapiens, Gene Ontology annotations

Any process that results in a change in state or activity of a cell or an organism (in terms of movement, secretion, enzyme production, gene expression, etc.) as a result of a 2,3,7,8-tetrachlorodibenzodioxine stimulus.

Identifier: GO:1904612
Synonyms: response to dioxin; response to TCDD
Parent terms: is a response to chemical
Child terms with annotated genes: cellular response to 2,3,7,8-tetrachlorodibenzodioxine (3)
Aspect: biological process
Evidence codes: IEA electronic annotation

Genes annotated directly: involved in, IEA (5):
- AVP (arginine vasopressin)
- CYP1A1 (cytochrome P450 family 1 subfamily A member 1)
- F7 (coagulation factor VII)
- SPP1 (secreted phosphoprotein 1)
- TIPARP (TCDD inducible poly(ADP-ribose) polymerase)

Further genes annotated to more specific terms (3):
- AHR (aryl hydrocarbon receptor)
- PDE2A (phosphodiesterase 2A)
- SLC46A3 (solute carrier family 46 member 3)
